microRNA set: RGS19
Species: Homo sapiens
Database: miEAA, NPInter mature

microRNAs (28):
hsa-miR-103a-2-5p, hsa-miR-125b-5p, hsa-miR-15b-5p, hsa-miR-16-1-3p, hsa-miR-195-3p, hsa-miR-214-5p, hsa-miR-217-5p, hsa-miR-3064-3p, hsa-miR-3118, hsa-miR-33a-3p, hsa-miR-33b-3p, hsa-miR-346, hsa-miR-378a-5p, hsa-miR-378b, hsa-miR-378c, hsa-miR-378d, hsa-miR-378e, hsa-miR-378f, hsa-miR-378h, hsa-miR-378i, hsa-miR-422a, hsa-miR-424-5p, hsa-miR-433-3p, hsa-miR-485-3p, hsa-miR-497-3p,
hsa-miR-503-3p, hsa-miR-6504-3p, hsa-miR-6884-5p
